microRNA set: keratan sulfotransferase activity (GO:0045130)
Species: Mus musculus
Database: miEAA, GO Annotations indirect mature

microRNAs (5):
- mmu-miR-129-5p
- mmu-miR-182-5p
- mmu-miR-19b-3p
- mmu-miR-301b-3p
- mmu-miR-96-5p
